Organism: Aspergillus nidulans FGSC A4
Source: Gene Ontology annotations
Aspect: biological process
Evidence codes: IBA biological aspect of ancestor; IEA electronic annotation; IGI genetic interaction; ISO sequence orthology

Genes annotated directly (2):
- ANIA_11543 (ATP19 family protein): involved in, IBA
- atp8: involved in, IBA; IEA | acts upstream of or within, IGI with SGD:S000007267 PMID:7945306; ISO PMID:7945306

Genes annotated directly: involved in, IEA (5):
ANIA_00943, ANIA_02315, ANIA_06287, ANIA_11303, ANIA_11499

Genes annotated directly: involved in, IBA; IEA (14):
ANIA_00252, ANIA_01523, ANIA_04927, ANIA_06631, ANIA_10032, ANIA_10047, ANIA_10626, ANIA_11444, ANIA_11565, ANID_20004, ANID_20010, ANID_20017, atp4, atp9

GO term: proton motive force-driven ATP synthesis
The chemical reactions and pathways resulting in the formation of ATP driven by transport of protons across a membrane to generate an electrochemical gradient (proton-motive force).
Identifier: GO:0015986
Parent terms: is a ATP biosynthetic process
Child terms with annotated genes: proton motive force-driven mitochondrial ATP synthesis (5)
